# Rab geranylgeranyltransferase activity

Organism: Homo sapiens
Source: Gene Ontology annotations
Aspect: molecular function
Evidence codes: IBA biological aspect of ancestor; IEA electronic annotation; ISS sequence or structural similarity; TAS traceable author statement

Catalysis of the reaction: 2 geranylgeranyl diphosphate + protein-cysteine = 2 S-geranylgeranyl-protein + 2 diphosphate. This reaction is the formation of two thioether linkages between the C-1 atom of the geranylgeranyl groups and two cysteine residues within the terminal sequence motifs XXCC, XCXC or CCXX. Known substrates include Ras-related GTPases of a single family and the Rab family.

Genes annotated directly (5):
- CHM (CHM Rab escort protein): enables, TAS PMID:8380507
- FNTA (farnesyltransferase, CAAX box, subunit alpha): enables, IEA
- PTAR1 (protein prenyltransferase alpha subunit repeat containing 1): contributes to, IBA
- RABGGTA (Rab geranylgeranyltransferase subunit alpha): contributes to, IBA | enables, TAS PMID:2018975; IEA; ISS
- RABGGTB (Rab geranylgeranyltransferase subunit beta): contributes to, IBA | enables, IEA; ISS

Identifier: GO:0004663
Synonyms: geranylgeranyl-diphosphate,geranylgeranyl-diphosphate:protein-cysteine geranyltransferase activity; GGTase-II activity; GGTaseII activity; protein geranylgeranyltransferase type II activity; Rab-protein geranylgeranyltransferase activity; RabGGTase activity
Parent terms: is a protein geranylgeranyltransferase activity
